Transcription factor: KAT7 (lysine acetyltransferase 7) (part 1 of 3)
Species: Homo sapiens
Database: TFLink, small- and large-scale evidence

Targets (7811):
A2M, AAAS, AACS, AADAT, AAMP, AAR2, AARS1, AARS2, AARSD1, AASDH, AASDHPPT, ABAT, ABCA3, ABCA4, ABCA7, ABCB10, ABCB4, ABCB6, ABCB7, ABCB9, ABCC11, ABCC4, ABCC6, ABCD1, ABCD3,
ABCD4, ABCE1, ABCF1, ABCF2, ABCF3, ABHD11, ABHD12, ABHD13, ABHD14A, ABHD14A-ACY1, ABHD14B, ABHD15, ABHD2, ABHD3, ABHD6, ABI1, ABI2, ABITRAM, ABL1, ABL2, ABLIM1, ABR, ABRAXAS1, ABRAXAS2, ABT1,
ABTB1, ABTB3, ACAA1, ACAA2, ACACA, ACAD11, ACADM, ACADS, ACADSB, ACADVL, ACAP3, ACAT1, ACAT2, ACBD4, ACBD5, ACBD7, ACD, ACER2, ACER3, ACIN1, ACKR2, ACLY, ACO1, ACO2, ACOT1,
ACOT2, ACOT7, ACOX1, ACOX3, ACP1, ACP2, ACSF2, ACSF3, ACSL1, ACSL3, ACSL6, ACSS2, ACTB, ACTG1, ACTL6A, ACTL6B, ACTMAP, ACTN1, ACTN3, ACTN4, ACTR1B, ACTR2, ACTR3, ACTR3C, ACTR5,
ACTR6, ACTR8, ACVR1, ACVR2B, ACY1, ACYP1, ACYP2, ADA, ADAM11, ADAM15, ADAM22, ADAM28, ADAM9, ADAMTSL4, ADAP2, ADAR, ADARB1, ADAT1, ADAT2, ADAT3, ADCY3, ADCY7, ADCY9, ADD1, ADD3,
ADGRA3, ADGRB3, ADGRE3, ADGRG6, ADGRL1, ADH5, ADHFE1, ADI1, ADM, ADNP, ADORA2A, ADORA2B, ADPGK, ADPRM, ADRA1D, ADRB1, ADRM1, ADSL, ADSS1, AEN, AFDN, AFF1, AFF4, AFG1L, AFG2A,
AFG3L2, AFMID, AFP, AFTPH, AGAP1, AGAP3, AGBL5, AGFG1, AGFG2, AGGF1, AGK, AGL, AGMAT, AGO2, AGO3, AGPAT1, AGPAT2, AGPAT3, AGPAT5, AGTPBP1, AGXT, AHCTF1, AHCY, AHCYL1, AHCYL2,
AHDC1, AHI1, AHNAK, AHSA1, AHSA2P, AHSG, AIFM2, AIG1, AIMP1, AIMP2, AIRIM, AJUBA, AK1, AK2, AK4, AK6, AK7, AKAIN1, AKAP10, AKAP13, AKAP17A, AKAP3, AKAP7, AKAP8, AKAP8L,
AKIP1, AKIRIN1, AKIRIN2, AKR1A1, AKR1B10, AKR1C1, AKR1C3, AKR1D1, AKR7A2, AKT1, AKT1S1, AKT2, ALAD, ALAS1, ALB, ALCAM, ALDH16A1, ALDH18A1, ALDH1L2, ALDH3A2, ALDH4A1, ALDH5A1, ALDH6A1, ALDH7A1, ALDOA,
ALDOC, ALG1, ALG10, ALG10B, ALG11, ALG13, ALG2, ALG3, ALG5, ALG8, ALG9, ALKBH1, ALKBH2, ALKBH3, ALKBH4, ALKBH5, ALKBH7, ALOX12B, ALPK1, ALYREF, AMBP, AMBRA1, AMD1, AMDHD1, AMDHD2,
AMFR, AMMECR1L, AMN1, AMOTL2, AMPD3, AMZ2, ANAPC1, ANAPC10, ANAPC11, ANAPC13, ANAPC16, ANAPC2, ANAPC5, ANG, ANGEL1, ANGEL2, ANGPTL4, ANGPTL8, ANK2, ANKAR, ANKDD1B, ANKEF1, ANKFY1, ANKHD1, ANKIB1,
ANKLE2, ANKMY2, ANKRD10, ANKRD11, ANKRD12, ANKRD13A, ANKRD13B, ANKRD13C, ANKRD13C-DT, ANKRD13D, ANKRD16, ANKRD17, ANKRD2, ANKRD20A3P, ANKRD20A4P, ANKRD23, ANKRD24, ANKRD28, ANKRD31, ANKRD33B, ANKRD36, ANKRD36B, ANKRD37, ANKRD39, ANKRD46,
ANKRD49, ANKRD54, ANKRD9, ANKS1A, ANKS6, ANLN, ANO6, ANO7, ANO8, ANP32A, ANP32B, ANP32E, ANTKMT, ANTXR2, ANXA11, ANXA2, ANXA2R, ANXA4, AOPEP, AP1G2, AP1M2, AP2A2, AP2B1, AP2M1, AP2S1,
AP3B2, AP3D1, AP3M1, AP3M2, AP3S1, AP3S2, AP4B1, AP4E1, AP4M1, AP4S1, AP5M1, AP5S1, AP5Z1, APAF1, APBA1, APBA3, APBB2, APBB3, APC, APC2, APEH, APEX1, APEX2, APH1A, APH1B,
API5, APLF, APLP2, APMAP, APOA2, APOB, APOBEC3D, APOC1, APOC2, APOC3, APOE, APOL2, APOLD1, APP, APPBP2, APPL2, APRT, APTX, AQP3, AQP7, AQR, AREL1, ARF1, ARF3, ARF5,
ARFGAP1, ARFGAP2, ARFGEF1, ARFGEF2, ARFRP1, ARG2, ARGLU1, ARHGAP1, ARHGAP11A, ARHGAP11B, ARHGAP12, ARHGAP17, ARHGAP21, ARHGAP22, ARHGAP26, ARHGAP29, ARHGAP32, ARHGAP4, ARHGAP40, ARHGAP45, ARHGAP5, ARHGDIA, ARHGEF1, ARHGEF12, ARHGEF16,
ARHGEF17, ARHGEF18, ARHGEF19, ARHGEF2, ARHGEF25, ARHGEF28, ARHGEF37, ARHGEF39, ARID1A, ARID1B, ARID2, ARID4A, ARID4B, ARID5A, ARID5B, ARIH2, ARIH2OS, ARK2N, ARL1, ARL14EP, ARL16, ARL17A, ARL2BP, ARL3, ARL4C,
ARL4D, ARL5A, ARL5B, ARL6IP1, ARL6IP4, ARL6IP5, ARL6IP6, ARL8B, ARMC2, ARMC5, ARMC6, ARMC7, ARMC9, ARMCX5, ARMH3, ARMH4, ARNT, ARPC1A, ARPC1B, ARPC3, ARPC4, ARPC4-TTLL3, ARPC5, ARPC5L, ARPIN,
ARPIN-AP3S2, ARPP19, ARRB2, ARRDC1, ARRDC2, ARRDC3, ARSA, ARSB, ARSJ, ARSK, ART5, ARV1, ARVCF, ASAH1, ASAH2B, ASAP1, ASAP2, ASAP3, ASB1, ASB3, ASB6, ASB7, ASB8, ASCC1, ASCC2,
ASCC3, ASDURF, ASF1B, ASH1L, ASIC1, ASL, ASMTL, ASNS, ASNSD1, ASPH, ASPNAT, ASPSCR1, ASS1, ASTE1, ASTN2, ASXL1, ATAD1, ATAD2, ATAD3A, ATAD5, ATE1, ATF1, ATF3, ATF4, ATF5,
ATF6, ATF6B, ATF7IP, ATF7IP2, ATG12, ATG14, ATG16L1, ATG16L2, ATG2A, ATG2B, ATG3, ATG4A, ATG4B, ATG4C, ATG4D, ATG5, ATG7, ATIC, ATL1, ATL2, ATM, ATMIN, ATN1, ATOSA, ATOSB,
ATOX1, ATP10D, ATP11A, ATP11B, ATP13A1, ATP13A3, ATP13A4, ATP1A1, ATP1B1, ATP1B3, ATP23, ATP2A2, ATP2C1, ATP5F1A, ATP5F1B, ATP5F1C, ATP5F1D, ATP5IF1, ATP5ME, ATP5MK, ATP5PB, ATP5PD, ATP5PF, ATP6AP1, ATP6AP2,
ATP6V0A1, ATP6V0A2, ATP6V0B, ATP6V0C, ATP6V0D1, ATP6V0E2, ATP6V1A, ATP6V1B2, ATP6V1C1, ATP6V1D, ATP6V1G1, ATP6V1G2, ATP6V1G2-DDX39B, ATP6V1H, ATP7B, ATP8B1, ATP8B2, ATP9A, ATPAF1, ATPAF2, ATPSCKMT, ATR, ATRAID, ATRIP, ATRN,
ATXN1, ATXN1L, ATXN2, ATXN2L, ATXN7, ATXN7L3, AUNIP, AUP1, AURKA, AURKAIP1, AVL9, AVPI1, AXDND1, AXIN2, AXL, AZI2, AZIN1, B2M, B3GALNT1, B3GALNT2, B3GALT6, B3GAT1, B3GAT3, B3GNT2, B3GNT3,
B3GNT5, B3GNT8, B4GALNT1, B4GALT1, B4GALT2, B4GALT4, B4GALT5, B4GALT6, B4GAT1, B9D2, BABAM1, BABAM2, BACE1, BACH1, BAG1, BAG4, BAG5, BAG6, BAHCC1, BAHD1, BAIAP2, BAIAP2L1, BAK1, BAMBI, BANF1,
BANP, BAP1, BAP18, BARD1, BARHL1, BATF2, BAX, BAZ1A, BAZ1B, BAZ2A, BAZ2B, BBC3, BBIP1, BBLN, BBOF1, BBS1, BBS10, BBS12, BBS4, BBS5, BBX, BCAM, BCAP29, BCAR1, BCAR3,
BCAS3, BCAT1, BCCIP, BCKDHA, BCKDHB, BCKDK, BCL10, BCL2, BCL2L1, BCL2L11, BCL2L12, BCL2L2, BCL6, BCL6B, BCL7A, BCL7C, BCL9L, BCLAF1, BCOR, BCORL1, BCR, BCS1L, BDH1, BECN1, BEND3,
BEND6, BET1L, BEX3, BFAR, BHLHE40, BICD1, BICD2, BICDL1, BICRA, BICRAL, BIN3, BIRC3, BIRC6, BIVM, BKGD, BLCAP, BLM, BLMH, BLOC1S1, BLOC1S3, BLOC1S4, BLOC1S5, BLOC1S5-TXNDC5, BLOC1S6, BLTP1,
BLTP2, BLVRA, BLZF1, BMERB1, BMI1, BMP1, BMP2K, BMP4, BMP8B, BMPR1A, BMS1, BNIP2, BNIP3, BOD1, BOD1L1, BOK, BOLA1, BOLA3, BOP1, BORA, BORCS5, BORCS7, BORCS7-ASMT, BORCS8, BPGM,
BPHL, BPNT1, BPNT2, BPTF, BRAT1, BRCA1, BRCC3, BRD1, BRD10, BRD2, BRD4, BRD9, BRF1, BRF2, BRI3, BRIX1, BRME1, BRMS1, BRPF1, BRPF3, BRSK2, BSG, BST2, BTAF1, BTBD1,
BTBD10, BTBD3, BTBD6, BTBD7, BTBD9, BTF3L4, BTG1, BTG2, BTG3, BTK, BTRC, BUD13, BUD23, BUD31, BYSL, BZW1, BZW2, C10orf143, C11orf24, C11orf68, C11orf71, C11orf98, C12orf43, C12orf57, C12orf60,
C12orf76, C14orf119, C14orf93, C15orf40, C15orf61, C16orf46, C16orf95, C17orf113, C17orf58, C17orf75, C18orf21, C18orf32, C18orf54, C19orf48P, C19orf53, C19orf73, C1D, C1GALT1, C1GALT1C1L, C1orf159, C1orf174, C1orf198, C1orf21, C1orf35, C1orf50,
C1orf74, C1QBP, C1QL1, C1QTNF12, C1RL, C1S, C2, C21orf58, C21orf91, C22orf23, C22orf39, C22orf46P, C2CD2, C2CD2L, C2CD5, C2orf15, C2orf42, C2orf68, C2orf72, C2orf81, C3orf38, C4BPB, C4orf33, C4orf36, C4orf46,
C5orf15, C5orf22, C5orf24, C5orf63, C6orf120, C6orf136, C6orf141, C6orf47, C6orf52, C6orf62, C6orf89, C7orf25, C8orf33, C8orf44, C8orf58, C8orf76, C8orf82, C9orf43, C9orf72, C9orf78, C9orf85, CA13, CAAP1, CAB39, CAB39L,
CABIN1, CABLES1, CABLES2, CACNB1, CACNB3, CACNB4, CACNG8, CACUL1, CACYBP, CAD, CADM1, CADPS2, CAGE1, CALCOCO2, CALM1, CALM2, CALM3, CALR, CALR3, CAMK1, CAMK2B, CAMK2D, CAMK2G, CAMK2N1, CAMKK1,
CAMKK2, CAMKMT, CAMLG, CAMSAP1, CAMSAP2, CAMTA1, CAMTA2, CANX, CAP1, CAP2, CAPG, CAPN1, CAPN15, CAPN7, CAPNS1, CAPRIN1, CAPRIN2, CAPS2, CAPZA1, CAPZA2, CAPZB, CARD19, CARD8, CARF, CARINH,
CARM1, CARMIL1, CARNMT1, CARS1, CARS2, CASC3, CASD1, CASKIN2, CASP2, CASP3, CASP6, CASP7, CASP9, CAST, CASTOR1, CASTOR2, CASTOR3P, CAT, CATSPERD, CAVIN3, CBFA2T2, CBFB, CBLC, CBLN3, CBR4,
CBS, CBX1, CBX2, CBX3, CBX4, CBY1, CC2D1A, CC2D2B, CCAR2, CCDC106, CCDC107, CCDC110, CCDC112, CCDC117, CCDC12, CCDC121, CCDC122, CCDC124, CCDC125, CCDC126, CCDC127, CCDC134, CCDC136, CCDC137, CCDC138,
CCDC14, CCDC142, CCDC144NL, CCDC146, CCDC150, CCDC157, CCDC18, CCDC186, CCDC24, CCDC25, CCDC28A, CCDC28A-AS1, CCDC3, CCDC32, CCDC34, CCDC38, CCDC40, CCDC43, CCDC47, CCDC51, CCDC57, CCDC66, CCDC7, CCDC71, CCDC77,
CCDC78, CCDC82, CCDC83, CCDC86, CCDC88A, CCDC88B, CCDC88C, CCDC9, CCDC90B, CCDC92, CCDC97, CCER1, CCL15, CCL15-CCL14, CCM2, CCN1, CCN2, CCNB1, CCNB1IP1, CCNB2, CCNC, CCND1, CCND3, CCNDBP1, CCNE2,
CCNF, CCNG1, CCNG2, CCNH, CCNI, CCNK, CCNL1, CCNL2, CCNO, CCNP, CCNQ, CCNY, CCNYL1, CCP110, CCPG1, CCS, CCSAP, CCSER2, CCT2, CCT3, CCT4, CCT5, CCT6A, CCT6B, CCT8,
CCZ1, CCZ1B, CD151, CD164, CD274, CD276, CD2AP, CD40, CD44, CD63, CD82, CD8A, CD99, CDAN1, CDC123, CDC14B, CDC16, CDC20, CDC25A, CDC25B, CDC25C, CDC26, CDC27, CDC34, CDC37,
CDC37L1, CDC40, CDC42, CDC42BPA, CDC42EP1, CDC42EP4, CDC42SE1, CDC42SE2, CDC45, CDC50A, CDC7, CDCA4, CDCA7, CDCA7L, CDCA8, CDH2, CDH23, CDH24, CDHR2, CDIP1, CDIPT, CDK1, CDK11A, CDK11B, CDK12,
CDK13, CDK16, CDK17, CDK18, CDK2, CDK4, CDK5, CDK5R1, CDK5RAP1, CDK6, CDK7, CDK8, CDK9, CDKL1, CDKL3, CDKL4, CDKL5, CDKN1A, CDKN1B, CDKN2A, CDKN2AIP, CDKN2C, CDPF1, CDR2, CDS1,
CDT1, CDV3, CDYL, CEBPA, CEBPG, CEBPZ, CELF1, CEMIP2, CENATAC, CENPA, CENPBD1P, CENPC, CENPK, CENPL, CENPN, CENPP, CENPQ, CENPS, CENPS-CORT, CENPT, CENPU, CENPW, CENPX, CEP104, CEP112,
CEP135, CEP170, CEP170B, CEP192, CEP250, CEP290, CEP43, CEP44, CEP55, CEP57, CEP57L1, CEP76, CEP78, CEP83, CEP85, CEP95, CEPT1, CERK, CERS2, CERS5, CERS6, CERT1, CES1, CES2, CES3,
CETN3, CFAP119, CFAP184, CFAP20, CFAP206, CFAP210, CFAP276, CFAP36, CFAP410, CFAP418, CFAP43, CFAP52, CFAP61, CFAP69, CFAP74, CFAP97, CFDP1, CFL1, CFL2, CFLAR, CGGBP1, CGN, CGRRF1, CHAF1B, CHAMP1,
CHCHD1, CHCHD10, CHCHD2, CHCHD4, CHCHD5, CHCHD7, CHCT1, CHD1, CHD1L, CHD2, CHD4, CHD7, CHD8, CHD9, CHDH, CHEK1, CHEK2, CHERP, CHIC2, CHID1, CHKA, CHKB, CHKB-CPT1B, CHLSN, CHML,
CHMP1A, CHMP1B, CHMP2A, CHMP2B, CHMP3, CHMP4A, CHMP4B, CHMP4C, CHMP5, CHMP6, CHMP7, CHN2, CHORDC1, CHPF, CHPF2, CHPT1, CHRAC1, CHRD, CHRNA5, CHRNA7, CHRNB1, CHRNB2, CHST12, CHST15, CHSY1,
CHTF18, CHTF8, CHURC1, CHURC1-FNTB, CIAO1, CIAO2A, CIAO2B, CIAPIN1, CIB2, CIBAR1, CIC, CILK1, CIMAP1B, CIMIP2B, CIMIP2C, CINP, CIPC, CISD1, CISD3, CISH, CITED1, CITED4, CIZ1, CKAP2, CKAP2L,
CKAP4, CKAP5, CKS2, CLASP1, CLASRP, CLCN2, CLCN3, CLCN5, CLCN7, CLDN1, CLDN16, CLDN23, CLDN6, CLDND1, CLDND2, CLEC11A, CLEC16A, CLHC1, CLIC1, CLIC3, CLIC4, CLINT1, CLIP1, CLK3, CLN5,
CLN6, CLN8, CLNS1A, CLOCK, CLPB, CLPP, CLPTM1L, CLPX, CLSTN1, CLSTN3, CLTA, CLTB, CLTC, CLU, CLUH, CLYBL, CMBL, CMC1, CMC2, CMC4, CMIP, CMPK1, CMSS1, CMTM4, CMTR1,
CMTR2, CNBD2, CNBP, CNDP2, CNEP1R1, CNGA1, CNGA4, CNIH1, CNIH2, CNIH3, CNIH4, CNN2, CNNM2, CNNM3, CNOT1, CNOT10, CNOT11, CNOT12, CNOT2, CNOT6, CNOT6L, CNOT7, CNOT8, CNOT9, CNPPD1,
CNPY4, CNST, CNTD1, CNTNAP2, CNTRL, CNTROB, COA1, COA3, COA4, COA5, COA6, COA7, COA8, COASY, COBLL1, COG1, COG2, COG3, COG5, COG7, COG8, COIL, COL19A1, COL1A1, COL27A1,
COL9A2, COL9A3, COLEC11, COLGALT1, COMMD1, COMMD10, COMMD2, COMMD3, COMMD3-BMI1, COMMD4, COMMD6, COMMD7, COMMD8, COMMD9, COMT, COMTD1, COP1, COPB1, COPB2, COPE, COPG2, COPRS, COPS2, COPS3, COPS4,
COPS5, COPS6, COPS7A, COPS7B, COPS8, COPS9, COPZ1, COQ10B, COQ5, COQ6, COQ8A, COQ8B, COQ9, CORO1A, CORO1B, CORO1C, CORO2A, CORO6, CORO7, COTL1, COX10, COX11, COX15, COX16, COX17,
COX19, COX4I1, COX5B, COX6B2, COX6C, COX7A2L, COX7C, COXFA4, CPAP, CPB2, CPD, CPE, CPEB2, CPEB3, CPEB4, CPLX2, CPN2, CPNE1, CPNE3, CPNE8, CPPED1, CPQ, CPS1, CPSF1, CPSF2,
CPSF3, CPSF4, CPSF6, CPSF7, CPT2, CPTP, CPVL, CRACD, CRACR2B, CRADD, CRAMP1, CRAT, CRCP, CREB1, CREB3, CREB3L2, CREB3L4, CREBBP, CREBL2, CREBRF, CREBZF, CRELD1, CREM, CRIM1, CRIP1,
CRIPAK, CRIPT, CRLF3, CRLS1, CRNKL1, CROT, CRTC2, CRTC3, CRY2, CRYM, CRYZ, CRYZL1, CS, CSAD, CSF1, CSGALNACT2, CSK, CSKMT, CSNK1A1, CSNK1D, CSNK1E, CSNK1G1, CSNK1G2, CSNK1G3, CSNK2A1,
CSNK2A2, CSPP1, CSRP1, CSTB, CSTF1, CSTF2, CSTPP1, CTBP1, CTBP2, CTBS, CTDNEP1, CTDP1, CTDSP1, CTDSP2, CTDSPL2, CTIF, CTNNA1, CTNNB1, CTNNBIP1, CTNNBL1, CTNND1, CTNS, CTPS1, CTR9, CTSB,
CTSC, CTSD, CTSH, CTSV, CTSZ, CTTNBP2, CTTNBP2NL, CTU2, CTXN2, CUEDC1, CUL1, CUL3, CUL4A, CUL4B, CUL7, CUL9, CUTC, CUX1, CWC15, CWC22, CWC25, CWC27, CWF19L1, CWF19L2, CXADR,
CXCL12, CXorf58, CXXC5, CYB561A3, CYB561D1, CYB5A, CYB5B, CYB5D2, CYB5R1, CYB5R4, CYB5R5, CYBA, CYBC1, CYC1, CYGB, CYLD, CYP24A1, CYP27B1, CYP2D6, CYP2E1, CYP2J2, CYP2W1, CYP4F11, CYP4F12, CYP4F3,
CYP51A1, CYP7B1, CYREN, CYSRT1, CYTH1, D2HGDH, DAAM1, DAB1, DAB2IP, DAD1, DAG1, DAGLA, DAGLB, DALRD3, DAO, DAP3, DAPK1, DAPK2, DAPK3, DARS2, DAZAP1, DBF4, DBN1, DBNDD1, DBNDD2,
DBNL, DBR1, DCAF1, DCAF11, DCAF12, DCAF13, DCAF15, DCAF16, DCAF17, DCAF5, DCAF6, DCAF7, DCAF8, DCAKD, DCBLD1, DCBLD2, DCK, DCLRE1A, DCLRE1B, DCLRE1C, DCP1A, DCP1B, DCP2, DCPH1, DCTD,
DCTN1, DCTN5, DCTN6, DCTPP1, DCUN1D1, DCUN1D2, DCUN1D3, DCUN1D4, DCUN1D5, DCXR, DDA1, DDAH1, DDAH2, DDB1, DDB2, DDC, DDHD2, DDI2, DDIT3, DDIT4, DDO, DDOST, DDT, DDX1, DDX11,
DDX17, DDX18, DDX19A, DDX19B, DDX21, DDX27, DDX28, DDX31, DDX39A, DDX3X, DDX41, DDX42, DDX46, DDX5, DDX50, DDX51, DDX52, DDX54, DDX55, DDX56, DDX59, DDX6, DDX60L, DEAF1, DECR1,
DECR2, DEDD, DEDD2, DEF6, DEF8, DEK, DELE1, DENND10, DENND11, DENND1C, DENND2B, DENND2C, DENND3, DENND4A, DENND4B, DENND4C, DENND5A, DENND6A, DENND6B, DENR, DEPDC1, DEPDC1B, DEPDC4, DEPDC5, DEPDC7,
DEPP1, DERA, DERL1, DERPC, DESI1, DESI2, DET1, DEXI, DFFA, DFFB, DGAT1, DGAT2, DGCR2, DGCR8, DGKA, DGKD, DGKE, DGKI, DGLUCY, DHCR24, DHCR7, DHFR, DHFR2, DHODH, DHPS,
DHRS1, DHRS11, DHRS12, DHRS13, DHRS3, DHRS4, DHRS4L2, DHRS7, DHX15, DHX30, DHX32, DHX33, DHX40, DHX57, DHX8, DHX9, DIABLO, DIAPH1, DICER1, DIDO1, DIMT1, DIO1, DIP2A, DIP2B, DIP2C,
DIPK1A, DIPK2A, DIS3, DIS3L, DIS3L2, DIXDC1, DKKL1, DLAT, DLC1, DLD, DLG1, DLG2, DLG4, DLGAP4, DLL1, DLST, DLX6, DMAC2L, DMD, DMGDH, DMKN, DMTF1, DMWD, DMXL1, DNAAF1,
DNAAF10, DNAAF19, DNAAF3, DNAAF5, DNAH14, DNAI1, DNAJA2, DNAJA3, DNAJB1, DNAJB11, DNAJB12, DNAJB14, DNAJB2, DNAJB4, DNAJB9, DNAJC1, DNAJC10, DNAJC13, DNAJC14, DNAJC16, DNAJC17, DNAJC2, DNAJC21, DNAJC24, DNAJC27,
DNAJC30, DNAJC4, DNAJC5, DNAJC7, DNAJC8, DNAJC9, DNAL1, DNAL4, DNLZ, DNM1, DNM1L, DNMT1, DNMT3A, DNMT3B, DNPEP, DNPH1, DNTTIP1, DNTTIP2, DOC2A, DOCK4, DOCK6, DOCK7, DOHH, DOK1, DOK4,
DOLK, DONSON, DPAGT1, DPCD, DPH1, DPH2, DPH3, DPH5, DPH7, DPM1, DPM2, DPP3, DPP4, DPP7, DPP8, DPP9, DPY19L1, DPY19L3, DPY19L4, DPY30, DPYSL2, DR1, DRAM1, DRAM2, DRAP1,
DRC10, DRC4, DRC8, DRC9, DRG1, DRG2, DROSHA, DSC2, DSCC1, DSE, DSP, DST, DSTYK, DTD1, DTD2, DTL, DTNA, DTNB, DTNBP1, DTWD1, DTWD2, DTX2, DTX4, DTYMK, DUS1L,
DUS2, DUS4L, DUSP10, DUSP11, DUSP12, DUSP14, DUSP16, DUSP2, DUSP28, DUSP3, DUSP5, DUSP6, DUSP9, DUT, DVL1, DVL2, DVL3, DXO, DYM, DYNC1LI1, DYNC2I1, DYNC2LI1, DYNLL1, DYNLT1, DYNLT2,
DYNLT2B, DYRK1A, DYRK2, DYRK3, DYRK4, DZIP3, E2F1, E2F3, E2F6, E2F7, EAF1, EAPP, EARS2, EBAG9, ECE1, ECE2, ECHDC1, ECHDC2, ECPAS, ECSIT, ECT2, EDC4, EDEM1, EDEM2, EDF1,
EEF1A1, EEF1AKMT1, EEF1AKMT2, EEF1AKMT4, EEF1AKMT4-ECE2, EEF1D, EEF1E1, EEF1G, EEF2, EEF2K, EEFSEC, EEIG1, EEPD1, EFCAB11, EFCAB12, EFCAB13, EFCAB14, EFCAB5, EFCAB6, EFHC1, EFHD2, EFL1, EFNA3, EFNB2, EFTUD2,
EGFR, EGLN1, EGLN2, EGLN3, EGR1, EGR2, EHBP1, EHD1, EHD4, EHHADH, EHMT1, EHMT2, EI24, EIF1AD, EIF2A, EIF2AK1, EIF2AK2, EIF2AK3, EIF2AK4, EIF2B1, EIF2B2, EIF2B4, EIF2B5, EIF2D, EIF2S1,
EIF2S3, EIF3F, EIF3G, EIF3H, EIF3I, EIF3L, EIF3M, EIF4A1, EIF4A2, EIF4A3, EIF4B, EIF4E, EIF4E2, EIF4EBP1, EIF4EBP2, EIF4ENIF1, EIF4G1, EIF4G2, EIF4G3, EIF5, EIF5A, EIPR1, ELAC1, ELAC2, ELAPOR1,
ELAVL1, ELF1, ELF2, ELK3, ELK4, ELL, ELL2, ELL3, ELMOD1, ELMOD2, ELOA, ELOC, ELOF1, ELOVL1, ELOVL2, ELOVL6, ELP1, ELP2, ELP4, ELP5, EMC1, EMC3, EMC4, EMC6, EMC7,
EMC8, EMC9, EMD, EME1, EME2, EMG1, EML3, EML5, EML6, EMP1, EMSY, EMX1, ENAH, ENDOG, ENDOV, ENHO, ENKUR, ENO1, ENO2, ENO3, ENOX2, ENPP3, ENSA, ENTPD5, ENTPD8,
ENTR1, ENTREP3, ENY2, EOGT, EOLA2, EP300, EP400P1, EPAS1, EPB41, EPB41L2, EPB41L4B, EPB41L5, EPC1, EPC2, EPCAM, EPDR1, EPG5, EPHB4, EPHX2, EPM2A, EPN1, EPOR, EPRS1, EPS15, EPS8,
EPS8L2, ERAP1, ERBB3, ERBIN, ERC1, ERCC1, ERCC3, ERCC4, ERCC5, ERCC6L2, ERG28, ERH, ERI1, ERI2, ERLEC1, ERLIN2, ERMAP, ERMARD, ERMP1, ERN2, ERRFI1, ERV3-1, ERVK3-1, ESAM, ESCO2,
ESPN, ESR2, ESRP2, ESRRA, ESYT1, ESYT2, ETF1, ETFA, ETFB, ETHE1, ETNK1, ETS1, ETV2, ETV3, ETV4, ETV5, ETV6, EVA1A, EVA1C, EVL, EWSR1, EXD2, EXD3, EXO5, EXOC1,
EXOC2, EXOC3, EXOC3L1, EXOC4, EXOC5, EXOC7, EXOC8, EXOG, EXOSC1, EXOSC2, EXOSC3, EXOSC4, EXOSC5, EXOSC6, EXOSC7, EXOSC8, EXOSC9, EXT1, EXTL2, EXTL3, EZH2, EZR, F12, F2R, F5,
F7, F8, FAABTP, FAAH, FAAH2, FAAP20, FABP1, FADS1, FAF1, FAH, FAHD1, FAHD2A, FAIM, FAM110A, FAM111A, FAM111B, FAM114A2, FAM117A, FAM117B, FAM120A, FAM120AOS, FAM120B, FAM120C, FAM131B, FAM135A,
FAM13A, FAM13B, FAM151B, FAM161B, FAM162A, FAM168A, FAM169A, FAM171A2, FAM174C, FAM177A1, FAM185A, FAM186A, FAM187A, FAM193A, FAM193B, FAM199X, FAM204A, FAM20A, FAM20B, FAM20C, FAM216A, FAM217B, FAM219A, FAM219B, FAM220A,
FAM222A, FAM222B, FAM227A, FAM227B, FAM228B, FAM229B, FAM3A, FAM3C, FAM43A, FAM47E, FAM50A, FAM53C, FAM76B, FAM81A, FAM86B1, FAM8A1, FAM91A1, FAN1, FANCA, FANCB, FANCC, FANCE, FANCI, FANK1, FARP1,
FARP2, FARSA, FASN, FASTK, FASTKD1, FASTKD2, FASTKD3, FASTKD4, FASTKD5, FAT1, FAU, FAXC, FBF1, FBH1, FBLN1, FBLN7, FBRSL1, FBXL12, FBXL13, FBXL14, FBXL16, FBXL17, FBXL18, FBXL20, FBXL5,
FBXL6, FBXL9P, FBXO10, FBXO11, FBXO15, FBXO16, FBXO17, FBXO21, FBXO28, FBXO30, FBXO31, FBXO33, FBXO34, FBXO36, FBXO38, FBXO4, FBXO41, FBXO43, FBXO45, FBXO46, FBXO6, FBXO7, FBXO8, FBXW2, FBXW5,
FBXW7, FBXW8, FBXW9, FCF1, FCHO2, FCHSD2, FCSK, FDFT1, FDX2, FDXR, FECH, FER, FERMT1, FERMT2, FERRY3, FEZ2, FGD4, FGD6, FGF11, FGF18, FGF9, FGFR1, FGFR1OP2, FGFR3, FGG,
FGL1, FH, FHIP1B, FHIT, FHOD1, FIBP, FICD, FIGN, FIGNL1, FILIP1L, FIP1L1, FIRRM, FIS1, FITM2, FJX1, FKBP11, FKBP15, FKBP1A, FKBP2, FKBP4, FKBPL, FKRP, FKSG59, FKTN, FLCN,
FLNA, FLOT1, FLOT2, FLT3LG, FLVCR1, FLVCR2, FLYWCH2, FMC1, FMNL2, FMNL3, FMO5, FN3K, FN3KRP, FNBP4, FNDC3A, FNDC3B, FNIP1, FNIP2, FNTA, FOS, FOSL2, FOXA1, FOXA3, FOXD1, FOXJ2,
FOXJ3, FOXK2, FOXM1, FOXN2, FOXN3, FOXO3, FOXP1, FOXP4, FOXQ1, FOXRED1, FPGS, FPGT, FRA10AC1, FRAS1, FRAT1, FRAT2, FRG1, FRMD3, FRMD8, FRRS1, FRS2, FRS3, FRZB, FSAF1, FSCN1,
FSD1, FSD1L, FSIP1, FSIP2, FSTL3, FTCDNL1, FTH1, FTO, FTSJ1, FTSJ3, FUCA1, FUCA2, FURIN, FUT5, FUT6, FUT8, FUZ, FXN, FXR1, FYN, FYRD1, FYTTD1, FZD2, FZD4, FZD5,
FZD6, G2E3, G3BP1, G3BP2, G6PC3, G6PD, GAA, GAB1, GABARAP, GABARAPL1, GABARAPL2, GABPB1, GABRE, GADD45A, GADD45B, GALE, GALK1, GALK2, GALM, GALNS, GALNT1, GALNT10, GALNT11, GALNT12, GALNT2,
GALNT4, GALNT6, GALT, GAN, GANAB, GAPDH, GAPVD1, GARNL3, GARS1, GART, GAS1, GAS2, GASK1B, GATA2, GATA4, GATAD1, GATAD2A, GATAD2B, GATB, GATC, GATD1, GATD3B, GATM, GBA1, GCA,
GCC1, GCC2, GCFC2, GCH1, GCHFR, GCLC, GCLM, GCN1, GCNT3, GCSH, GDA, GDAP1, GDE1, GDF15, GDF9, GDI1, GDI2, GDPD1, GDPGP1, GEM, GEMIN2, GEMIN4, GEMIN5, GEMIN6, GEMIN7,
GEMIN8, GEN1, GET1, GET3, GET4, GFAP, GFER, GFI1, GFI1B, GFM1, GFM2, GFOD1, GFOD2, GFPT1, GFUS, GGA2, GGACT, GGCT, GGCX, GGH, GGNBP2, GGPS1, GGT7, GID4, GID8,
GIN1, GINM1, GINS1, GINS2, GINS3, GINS4, GIPR, GIT1, GIT2, GK5, GKAP1, GLA, GLB1, GLB1L, GLCCI1, GLCE, GLDC, GLG1, GLI1, GLI4, GLIPR1, GLIS3, GLMP, GLOD4, GLRA1,
GLRX, GLRX2, GLRX3, GLRX5, GLS, GLT8D1, GLT8D2, GLTP, GLUD1, GLUL, GLYCTK, GLYR1, GMEB1, GMEB2, GMFB, GMNN, GMPPA, GMPR2, GMPS, GNA11, GNA13, GNAI1, GNAI2, GNAI3, GNAQ,
GNAS, GNAZ, GNB1, GNB1L, GNB2, GNE, GNG4, GNG5, GNL1, GNL2, GNL3, GNPAT, GNPDA2, GNPTAB, GOLGA1, GOLGA3, GOLGA8A, GOLGA8B, GOLGB1, GOLM1, GOLM2, GOLPH3, GOLT1A, GOLT1B, GON4L,
GON7, GOPC, GORAB, GORASP1, GOSR1, GOSR2, GOT1, GOT2, GPAA1, GPALPP1, GPAT4, GPATCH11, GPATCH2, GPATCH2L, GPATCH3, GPATCH4, GPATCH8, GPBP1, GPBP1L1, GPC6, GPCPD1, GPD1L, GPER1, GPHN, GPHRA,
GPI, GPN1, GPN2, GPN3, GPNMB, GPR108, GPR135, GPR137, GPR137C, GPR157, GPR158, GPR160, GPR162, GPR3, GPR63, GPRC5B, GPRC5C, GPS1, GPS2, GPSM2, GPSM3, GPT2, GPX1, GPX4, GPX7,
GPX8, GRAMD1A, GRAMD1C, GREB1L, GRHL1, GRHPR, GRIA2, GRIK4, GRIN2A, GRINA, GRIPAP1, GRK2, GRK4, GRK6, GRM1, GRN, GRPEL1, GRPEL2, GRSF1, GRWD1, GSAP, GSDMD, GSE1, GSK3A, GSK3B
